TLCD4 (Homo sapiens): relations recorded in MSigDB transcription factor motif sets

TLCD4 has its expression controlled by EGR1; EGR2; EGR3; GCM1; GTF2A1; GTF2A2; MECOM; OR5I1; PAX2; SP1; SRF; TCF3; TFDP1.